Organism: Mus musculus
Source: Mouse Genome Informatics, Mammalian Phenotype annotations of single-gene genotypes

Genes whose perturbation gives this phenotype (11):
- Ppargc1a (peroxisome proliferative activated receptor, gamma, coactivator 1 alpha): Ppargc1a<tm1Dpk>/Ppargc1a<tm1Dpk> PMID:15760270
- Selenon (selenoprotein N): Selenon<tm1.2Mred>/Selenon<tm1.2Mred> PMID:21858002
- Apobec2 (apolipoprotein B mRNA editing enzyme, catalytic polypeptide 2): Apobec2<tm1Msn>/Apobec2<tm1Msn> PMID:20022958
- Kbtbd13 (kelch repeat and BTB (POZ) domain containing 13): Kbtbd13<tm1.1Coeo>/Kbtbd13<tm1.1Coeo> PMID:31671076
- Ifrd1 (interferon-related developmental regulator 1): Ifrd1<tm1Lah>/Ifrd1<tm1Lah> PMID:15060170
- Nfatc3 (nuclear factor of activated T cells, cytoplasmic, calcineurin dependent 3): Nfatc3<tm1Glm>/Nfatc3<tm1Glm> PMID:11254352
- Ttn (titin): Ttn<tm1.1Hgra>/Ttn<tm1.1Hgra> PMID:24470489
- Zfp106 (zinc finger protein 106): Zfp106<tm1a(KOMP)Wtsi>/Zfp106<tm1a(KOMP)Wtsi> PMID:26604141
- Col13a1 (collagen, type XIII, alpha 1): Col13a1<tm3.1Pih>/Col13a1<tm3.1Pih> PMID:28369367
- Sacs (sacsin): Sacs<tm2Bebr>/Sacs<tm2Bebr> PMID:25260547
- Ky (kyphoscoliosis peptidase): Ky<ky>/Ky<ky> PMID:7864091

Phenotype: decreased soleus weight
reduction in the weight of the superficial flat broad muscle of the calf that is responsible for plantar flexion of the foot
Identifier: MP:0009426
Synonyms: reduced soleus weight
Parent terms: is a abnormal soleus weight
